Organism: Homo sapiens
Source: miEAA, miRPathDB GO Molecular function mature

microRNAs (4):
hsa-miR-218-1-3p, hsa-miR-4682, hsa-miR-22-3p, hsa-miR-3191-5p

microRNA set: lipopolysaccharide binding
